# RCH-ACV

Organism: Homo sapiens
Source: Harmonizome dataset COSMIC Cell Line Gene Mutation Profiles
Set type: cell line
Association: gene-cell line associations by mutation of gene in cell line
Measurement: gene mutation by data aggregation

Genes (1656):
A1CF, AARS2, ABCA13, ABCA7, ABCC10, ABCC6, ABHD16A, ABLIM2, ABT1, ACACB, ACAN, ACCSL, ACHE, ACOX2, ACSL6, ACSM5, ACSS1, ACTL7B, ACTN2, ACVR1B, ADA2, ADAD1, ADAM15, ADAM30, ADAMTS16,
ADAMTS18, ADAMTSL5, ADAT3, ADCY2, ADCY4, ADCY5, ADCY6, ADGRA1, ADGRD1, ADGRF3, ADGRF5, ADGRG1, ADGRL1, ADGRV1, ADIG, ADPRHL1, ADRA1B, AFDN, AFP, AGBL5, AGFG2, AGRN, AHDC1, AHNAK2, AK9,
AKAP13, AKAP4, AKAP8, AKR1B15, AKR7A3, ALDH1B1, ALDH8A1, ALKAL2, ALOX5, ALPK1, ALPK3, AMBRA1, AMMECR1, AMZ1, ANK1, ANKEF1, ANKFY1, ANKRD10, ANKRD13A, ANKRD2, ANKRD24, ANKRD28, ANKRD30B, ANKRD44, ANKRD55,
ANKS6, ANO10, ANPEP, ANXA7, AOX1, AP1G2, AP4S1, APBA1, APOA5, APOL2, APOL6, AQP12B, AQP8, ARAP3, ARFGEF3, ARHGAP23, ARHGAP24, ARHGAP25, ARHGAP26, ARHGAP31, ARHGAP32, ARHGAP4, ARHGAP9, ARHGEF19, ARHGEF26,
ARHGEF33, ARHGEF6, ARID1A, ARMC2, ARMCX1, ARPP21, ARSD, ARSL, ASAP3, ASB8, ASCL3, ASL, ASPM, ASPRV1, ASPSCR1, ATCAY, ATF3, ATG7, ATOH1, ATP10B, ATP11C, ATP13A2, ATP1A2, ATP1A4, ATP2A1,
ATP2A3, ATP2B2, ATP2B3, ATP4A, ATP5F1A, ATP6V0A4, ATP7B, ATRX, ATXN1, ATXN2, AURKB, AVPR1A, AXDND1, AXIN2, B4GALNT4, BAAT, BAHCC1, BAIAP2, BARD1, BASP1, BBS12, BCAR3, BCL11B, BCL7B, BDP1,
BEAN1, BEST1, BEST4, BFSP2, BHLHE41, BICRA, BIK, BLTP3B, BMP2K, BOC, BPTF, BRAP, BRD10, BRICD5, BRINP2, BSN, BTBD16, BTBD2, BTBD9, BTG3, BTN1A1, BTN3A3, BZW1, C1R, C8A,
CA1, CABIN1, CACNA1B, CACNA1E, CACNA1G, CACNA2D1, CACNA2D4, CACNB4, CACNG3, CALCR, CALHM1, CALHM2, CALR, CAMK2B, CAMTA2, CAPG, CAPN11, CAPN5, CAPN8, CARMIL2, CASZ1, CATSPER3, CAV2, CAVIN1, CAVIN2,
CAVIN4, CC2D1A, CC2D1B, CCDC137, CCDC144A, CCDC144NL, CCDC152, CCDC180, CCDC33, CCDC40, CCDC81, CCDC87, CCKBR, CD1E, CD53, CD93, CDC42BPB, CDC42EP4, CDH12, CDH13, CDH19, CDH2, CDH23, CDH5, CDKL2,
CDKL5, CDX4, CDYL2, CEACAM6, CELA3A, CEMIP2, CENPF, CENPW, CEP290, CERS4, CFAP263, CFAP45, CFAP74, CFP, CHAF1B, CHEK2, CHGB, CHL1, CHRD, CHRM3, CHRNA10, CHRNA7, CHST1, CHTF18, CILK1,
CLCN4, CLCN6, CLDN10, CLDN11, CLDN12, CLEC5A, CLIP2, CLMN, CLPTM1L, CLSTN2, CMPK2, CNNM2, CNR1, CNTN4, CNTNAP4, COL1A2, COL20A1, COL23A1, COL4A1, COL4A2, COL4A6, COL5A3, COL6A3, COL6A5, COL7A1,
COL8A2, COL9A3, COX10, COX4I1, CPB1, CPNE1, CPNE2, CPO, CPSF1, CPT2, CR1, CRACD, CRIPAK, CRTAC1, CRX, CRYGB, CSF1R, CSMD1, CSMD2, CSMD3, CSNK1A1L, CSPP1, CT47B1, CTBP2, CTC1,
CTIF, CTNNBL1, CTRL, CTSC, CTSD, CTTNBP2, CTU1, CUBN, CUL4A, CUX1, CXCL12, CXCR4, CXXC5, CYB5R3, CYBB, CYFIP1, CYP19A1, CYP26C1, CYP27C1, CYP2A7P1, CYP4F8, CYTIP, D2HGDH, DAAM2, DACT1,
DAGLB, DAPP1, DARS2, DCAF12L2, DCAF4L2, DCHS2, DCLK1, DDAH1, DDB2, DDX53, DDX54, DENND10, DENND3, DEPDC1, DERA, DHX35, DHX37, DIP2A, DISP1, DISP2, DKK4, DLC1, DLG2, DLGAP1, DMBT1,
DMBX1, DMRTA2, DMXL1, DNAH11, DNAH14, DNAH17, DNAH5, DNAH9, DNAI4, DNMT1, DOC2A, DOCK1, DOCK10, DOCK3, DOCK4, DOCK5, DOCK8, DOK2, DOK5, DOT1L, DPP9, DPT, DPY30, DPYSL2, DRD2,
DSG3, DSG4, DSP, DST, DTWD2, DUSP13B, DUSP9, DYNC1H1, DYNC1I1, DYNC2I1, DYRK4, DYSF, EBF1, EBF2, EBPL, ECE2, ECT2, EDN3, EFCAB6, EFCAB9, EGFR, EGLN3, EGR4, EHBP1L1, EHD4,
EHMT1, EIF2AK1, EIF2AK4, EIF6, ELAC1, ELF3, ELF4, ELFN1, ELL, ELMO2, ELOA, ELOA2, ELOVL3, EMB, EML6, ENO3, ENO4, ENPP2, ENPP4, ENTREP3, EPB41L3, EPB41L4A, EPB41L4B, EPHA1, EPHA10,
EPHB3, EPPK1, EPS15L1, ERBB3, ERICH6, ERN2, ESPL1, ESRP1, EVI5L, EVPL, EXTL1, EYA1, EZH2, F8, FABP6, FADS6, FAH, FAM135B, FAM13C, FAM181A, FAM20A, FAM47B, FAM47C, FAM90A1, FANCD2,
FARP1, FASN, FASTKD2, FAT1, FAT3, FBN1, FBXL7, FBXL9P, FCGBP, FCGR3A, FCHO1, FDXR, FER1L6, FEZF2, FGF1, FGFR2, FGGY, FILIP1L, FKBP14, FKBP4, FLG, FLNA, FLNC, FLOT2, FLT1,
FMN2, FMNL3, FMO4, FNBP4, FNDC1, FNDC3A, FNDC3B, FOLH1, FOSL2, FOXG1, FOXK2, FOXN1, FOXP4, FOXRED1, FREM1, FREM2, FREM3, FRG2, FRMD1, FRMD4B, FRMD8, FRMPD2, FRY, FSTL5, FURIN,
G6PC2, GAA, GAB2, GABBR1, GABBR2, GABRB1, GABRB3, GABRG2, GABRR2, GAD2, GALNT13, GALNT8, GAPDH, GARIN1A, GARRE1, GAS6, GBF1, GBP6, GCC2, GCKR, GCN1, GCNA, GCNT3, GDF9, GDI1,
GEM, GFAP, GFRA1, GGTLC1, GIGYF2, GIMAP2, GJA8, GJB5, GJC2, GJD4, GK5, GLG1, GLI1, GLI2, GLI3, GLIS3, GLP2R, GLS2, GLYATL1, GLYR1, GMDS, GNAQ, GNAS, GOLM2, GP2,
GPD2, GPI, GPR101, GPR132, GPR161, GPR179, GPR25, GPR26, GPRASP1, GRAMD1B, GRHL2, GRIA3, GRIK4, GRIN2A, GRIPAP1, GRK2, GRK4, GRM5, GRM6, GSDMC, GSE1, GSN, GTF2F1, GTSE1, GUCY1A1,
GUCY2D, GZF1, H1-8, H2BC15, HACD3, HACL2, HCN2, HDAC10, HDAC5, HEATR6, HECW2, HELLS, HELZ, HELZ2, HEMK1, HERC1, HGS, HIF3A, HIPK2, HIRA, HIVEP2, HLA-C, HLA-DMA, HLA-G, HMCN1,
HMGXB3, HOXA11, HOXA3, HPCA, HPSE, HRAS, HRH1, HRNR, HS3ST1, HS6ST2, HS6ST3, HSCB, HSD17B13, HSF1, HSPA12B, HSPA2, HSPG2, HTR2C, HTR3A, HTR5A, HYCC1, HYDIN, ICAM4, ICAM5, IFT56,
IFT80, IFT88, IGDCC3, IGF1R, IGF2BP1, IGF2R, IGFBP4, IGFL4, IGSF10, IGSF9B, IKZF2, IL12RB1, IL25, IL5RA, IMMP1L, INHBC, INO80, INPP4B, INSL3, INSR, INTS5, IPO5, IPO8, IRAG2, IRAK1,
IRF9, ISLR, ITGA7, ITGA9, ITGAM, ITGB1, ITGBL1, ITIH3, ITIH4, ITIH5, ITPK1, ITPR1, ITPR3, JADE1, JAG1, JAGN1, JMJD6, JPH1, JUND, KAT14, KAT8, KATNIP, KBTBD3, KCNC3, KCND1,
KCND3, KCNG2, KCNH1, KCNH4, KCNK1, KCNK9, KCNN4, KCNQ1, KCNU1, KCTD9P2, KDM4C, KDM4D, KDM5B, KDM5C, KDM6B, KEL, KHNYN, KIAA1549, KIAA1671, KIDINS220, KIF16B, KIF1C, KIF21A, KIF21B, KIF2A,
KIF2B, KIF7, KIR2DL1, KL, KLF9, KLHL25, KLHL34, KLHL40, KLK15, KMT2C, KNG1, KPNA5, KPNA6, KRAS, KRT12, KRT17, KRT32, KRT33A, KRT35, KRT40, KRTAP4-7, KRTAP4-9, KY, KYAT3, L3MBTL1,
LAMA3, LAMA5, LAMB1, LAMB2, LAMB3, LAMB4, LAMC1, LANCL3, LARP4B, LATS2, LCT, LDB2, LDLRAP1, LGALS12, LILRA2, LIM2, LIMD1, LLGL1, LMO7, LMOD3, LMTK3, LNX1, LONRF3, LOXHD1, LOXL4,
LPXN, LRAT, LRFN5, LRIG3, LRP4, LRRC43, LRRC4B, LRRC57, LRRK1, LRRK2, LRRN4, LRRTM1, LSAMP, LY6E, LY6G6D, LYPD2, LYST, LZTR1, MACF1, MAG, MAGEA4, MAGEC1, MAGED1, MAGEE1, MAML1,
MAN2A1, MAN2C1, MAP1B, MAP2K3, MAP3K4, MAP3K8, MAP6, MAP7D1, MAPK15, MAPK9, MARK3, MAST3, MATN2, MAU2, MBD6, MCC, MCM3, MCM8, MCOLN1, MCTP2, MDC1, MED15, MEFV, MEGF10, MEGF8,
MELK, MEP1A, MEX3D, MFAP3, MGAT5, MICU1, MID1IP1, MIGA2, MLC1, MMP12, MMP21, MOCS2, MON2, MORC2, MOSPD1, MPO, MPP1, MPRIP, MPZ, MRC2, MRGPRX4, MRPL17, MSH3, MSH6, MSLNL,
MSR1, MT1G, MTARC2, MTMR11, MTSS1, MTTP, MUC1, MUC12, MUC16, MUC17, MUC19, MUC4, MUC5AC, MUC5B, MUC6, MUC7, MUCL3, MUSK, MXD1, MXRA5, MYADM, MYEOV, MYH4, MYH7, MYH7B,
MYH8, MYO18A, MYO1F, MYO5B, MYO9A, MYOD1, MYOF, MYOM1, MYORG, MYPN, MYSM1, MYT1, NAA11, NADK, NAF1, NANOGP1, NAPSB, NAV3, NCAPG, NCDN, NCF4, NCKAP5L, NCOA1, NCOR1, NDE1,
NDUFA9, NDUFAB1, NEB, NEDD4, NEFH, NEFM, NEK6, NELFA, NELFB, NEU1, NEUROD1, NFATC2, NFE2, NGF, NID1, NID2, NIPA2, NIPAL2, NLGN4X, NLRC4, NLRP1, NLRP13, NLRP14, NLRP4, NLRP5,
NME8, NMNAT3, NMRAL1, NMUR2, NOL12, NOLC1, NOTCH1, NOTCH4, NOX5, NPAS1, NPC1L1, NPHS2, NPR2, NR4A2, NR4A3, NR5A1, NRAP, NRSN1, NRXN2, NSD2, NSDHL, NSG2, NSUN7, NTN3, NTNG2,
NTPCR, NTRK2, NUDT3, NUMA1, NUMB, NUP107, NUP155, NUP188, NUP88, NUP93, NUP98, NUTM2G, NWD1, NWD2, OAZ2, OBSCN, OBSL1, OCA2, ODF2L, OFD1, OGN, OGT, OLFM4, OPCML, OPRK1,
OR10AG1, OR10H2, OR14A2, OR2A7, OR2L1P, OR2L2, OR2M3, OR2M7, OR2V1, OR4K13, OR4K17, OR4K2, OR51G2, OR51J1, OR52E8, OR5B12, OR5D16, OR5K3, OR5K4, OR8B3, OR8B4, OSBPL5, OSGIN2, OTOF, OTOG,
OTOGL, OTX2, OVGP1, OXCT1, P2RX5, P4HA2, PABPC1L, PABPC3, PACC1, PACSIN1, PACSIN3, PADI4, PAK3, PALM, PALM2AKAP2, PALM3, PANX1, PAPPA2, PAPSS2, PARVB, PAX5, PCBP1, PCDH10, PCDH11X, PCDH20,
PCDHA2, PCDHA3, PCDHA4, PCDHA5, PCDHA6, PCDHAC1, PCDHB13, PCDHB14, PCDHGA12, PCDHGA5, PCDHGA6, PCDHGA8, PCNT, PCSK1, PCSK5, PCSK9, PCYOX1, PCYOX1L, PDE1C, PDE4A, PDE6C, PDE8B, PDGFRA, PDK1, PDLIM3,
PDLIM5, PDP2, PDS5B, PDXDC2P-NPIPB14P, PEG10, PEG3, PEMT, PEX3, PGAM1, PGBD5, PGR, PHC2, PHF19, PHF2, PHF21B, PHF7, PHGDH, PHKB, PHTF1, PHYHIP, PICALM, PIGY, PIH1D1, PIK3CB, PIWIL4,
PKD2L1, PKLR, PLAGL1, PLCD1, PLCE1, PLCH2, PLD1, PLEC, PLEK, PLEKHA7, PLEKHG2, PLIN4, PLPP3, PLPP4, PMS1, PMS2P3, PNMA2, PNMA3, PNMA8B, POFUT3, POLD1, POLD2, POLQ, POLR1A, POLRMT,
POM121, POP1, POU3F4, POU4F3, POU5F1, POU5F1B, PPARA, PPARD, PPARGC1A, PPM1E, PPP1R15B, PPP1R37, PPP3R2, PPP4R1, PRAG1, PRAME, PRB2, PRDM1, PRDM10, PRDM15, PRDM16, PRICKLE4, PRKAG2, PRKCA, PRKCH,
PRKDC, PRKG2, PRLHR, PROX1, PRPF19, PRPF40B, PRR23A, PRR23C, PRRC2A, PRSS12, PRSS54, PRX, PSAP, PSMD3, PSMF1, PTCH2, PTCHD3, PTGDS, PTK2B, PTPN21, PTPRF, PTPRJ, PTPRN2, PTPRS, PTPRT,
PTX4, PUM1, PXDNL, PYGB, RAB27A, RAB27B, RAB37, RAB3B, RAB6B, RAD54L2, RAI14, RANBP9, RASAL2, RASAL3, RASGRP1, RASGRP3, RASSF1, RBM12B, RBM17, RBM47, RC3H1, RCE1, REEP6, RELCH, REPIN1,
RERE, REV3L, RFPL2, RFPL3, RFX1, RFX2, RFX3, RHAG, RHBDF1, RHBG, RHEBL1, RHOC, RHOT2, RIGI, RIMBP2, RIPK3, RMND1, RNF10, RNF121, RNF139, RNF145, RNF180, ROBO3, RORC, ROS1,
RP1, RP9, RPGR, RPIA, RPL23A, RPS6KA2, RPS6KA5, RPS6KB2, RPTOR, RPUSD4, RSPO4, RTKN, RTN1, RTN2, RUSC2, RXFP4, RYK, RYR2, RYR3, S1PR1, SACK1C, SACK1F, SACK1H, SACS, SAFB2,
SAGE1, SALL1, SAMD9, SARDH, SBF1, SCAF4, SCAP, SCAPER, SCARA3, SCARB1, SCIN, SCN10A, SCN3A, SCN8A, SCRT1, SCUBE1, SDC2, SDCBP, SDK1, SDK2, SEC16A, SEC16B, SEC23B, SEC24C, SELENBP1,
SEMA3A, SEMA4F, SEMA5A, SEMA5B, SEMA6A, SEMA7A, SEMG2, SENP6, SEPTIN1, SEPTIN4, SERHL, SERPINA3, SERPINC1, SERTAD4, SETD1A, SETD2, SETD5, SF3A1, SFI1, SFRP2, SFTPC, SFXN2, SGCA, SGCE, SGCZ,
SGK2, SGPL1, SGPP1, SGSM1, SH3BP1, SH3BP4, SH3TC2, SHANK1, SHANK3, SHISA9, SHKBP1, SHROOM2, SIGLEC1, SIGLEC10, SIGLEC12, SIGLEC16, SIK3, SIPA1L3, SIRPB2, SIRT5, SIRT7, SIX5, SLAIN1, SLC10A1, SLC12A9,
SLC15A1, SLC18A1, SLC18A3, SLC20A2, SLC22A1, SLC22A12, SLC22A9, SLC23A2, SLC24A2, SLC25A2, SLC25A45, SLC26A3, SLC26A6, SLC26A9, SLC27A1, SLC28A1, SLC2A14, SLC2A2, SLC2A8, SLC30A10, SLC35A5, SLC35F1, SLC35F3, SLC35G1, SLC35G5,
SLC39A14, SLC47A1, SLC49A3, SLC4A2, SLC4A5, SLC4A9, SLC5A4, SLC60A2, SLC6A1, SLC6A7, SLC7A3, SLC8A3, SLC9A1, SLCO3A1, SLFN11, SLFN13, SLIT2, SLX4, SMARCC1, SMC3, SMPD2, SNAP47, SNAPC4, SND1, SNRK,
SNRNP200, SNTG2, SNX29, SNX32, SOBP, SOD2, SOHLH2, SORBS2, SORCS2, SOS1, SOX30, SOX4, SOX7, SOX8, SOX9, SP2, SPAG17, SPANXN4, SPARCL1, SPATA13, SPATA22, SPATS2, SPEN, SPIRE1, SPNS1,
SPRYD3, SPTA1, SPTBN1, SRC, SREBF1, SRGAP3, SRL, SRP19, SSRP1, SSTR4, ST3GAL6, ST6GAL2, ST7, STAG3, STARD13, STAT1, STAT2, STAT3, STIM1, STON2, STRA6, STRC, SULF1, SV2C, SVEP1,
SYCP2, SYCP3, SYNE2, SYNGR2, SYNJ1, SYNJ2, SYNPO2, SYT11, SYTL3, SYTL4, TACC2, TACR3, TAF1L, TAF5, TAF8, TAL2, TALDO1, TANC1, TANC2, TANGO6, TARS3, TBC1D10A, TBC1D22A, TBC1D25, TBC1D8,
TBL2, TBX15, TBX18, TBX22, TBXT, TCERG1L, TCHH, TCN2, TDRD5, TEAD1, TEAD4, TEF, TEKT1, TENM1, TENM2, TENT2, TEP1, TET1, TEX13A, TEX15, TEX2, TFB2M, TFDP3, TFF2, TG,
TGFBR2, THAP11, THAP2, THBS1, THNSL2, THOP1, THRAP3, THRB, TIAM1, TIE1, TIGD2, TIGD6, TIMM17B, TKFC, TKTL1, TLE1, TLE2, TLL2, TLN1, TLN2, TLX1, TM9SF1, TM9SF4, TMC1, TMC8,
TMCO4, TMEM106B, TMEM120B, TMEM130, TMEM131L, TMEM132D, TMEM168, TMEM213, TMEM218, TMEM38A, TMEM53, TMOD2, TMPRSS2, TMTC2, TNC, TNFAIP3, TNFRSF10B, TNFRSF10D, TNIK, TNKS, TNNI3K, TNNT3, TNS1, TNS3, TNXB,
TOLLIP, TOR2A, TOX2, TPCN2, TPO, TPRN, TPRX1, TPSAB1, TRAF3IP3, TRAF7, TRAK2, TRERF1, TRIM2, TRIM21, TRIM29, TRIM3, TRIM35, TRIM42, TRIM66, TRIM72, TRIP10, TRIP11, TRMT10A, TRMT2B, TRMU,
TRPA1, TRPC4AP, TRPM3, TRPM5, TRPM6, TRPS1, TRPV1, TRRAP, TSHZ1, TSHZ3, TSLIG3B, TSNAXIP1, TSPAN2, TSSK1B, TSSK4, TTC29, TTC9C, TTLL12, TTLL6, TTLL9, TTN, TUBA3C, TUT4, TXK, TXNIP,
TXNL1, U2AF1L4, U2AF2, UBE2E3, UBE2O, UBR4, UBXN4, UBXN6, UGT1A6, UHRF1, UNC13C, UNC45A, UNC45B, UNKL, UPB1, USH2A, USP22, USP40, USP6NL, USP9X, UTP15, UTP20, VANGL2, VCAN, VCX,
VCX2, VEGFA, VGLL2, VIT, VLDLR, VPS13D, VPS8, VRK2, VRK3, VSIG10, VSNL1, VSTM2A, VTCN1, VWA5B1, VWA8, VWDE, WARS1, WASF3, WASHC4, WDR13, WDR25, WDR27, WDR36, WDR48, WDR64,
WDR75, WDR81, WDR87, WEE2, WFDC1, WFDC6, WHRN, WIPF3, WIPI1, WNK2, WNT5B, WNT7A, WTIP, XKR6, XPC, XPO5, XPO6, YEATS2, YLPM1, YME1L1, YTHDF3, ZBTB21, ZBTB45, ZC3H6, ZCWPW2,
ZDHHC8, ZEB2, ZFHX2, ZFHX3, ZFHX4, ZFPM2, ZFYVE1, ZIM2, ZMYM3, ZNF106, ZNF114, ZNF141, ZNF18, ZNF189, ZNF20, ZNF235, ZNF256, ZNF257, ZNF268, ZNF275, ZNF334, ZNF335, ZNF354A, ZNF365, ZNF404,
ZNF408, ZNF429, ZNF43, ZNF433, ZNF44, ZNF454, ZNF462, ZNF467, ZNF497, ZNF501, ZNF526, ZNF536, ZNF544, ZNF585A, ZNF598, ZNF613, ZNF627, ZNF649, ZNF668, ZNF721, ZNF765, ZNF766, ZNF776, ZNF791, ZNF800,
ZNF823, ZNF827, ZNF835, ZNRF4, ZRANB2, ZSCAN10
